GO term: regulation of cardiolipin metabolic process
Species: Gallus gallus
Database: Gene Ontology annotations
Description: Any process that modulates the frequency, rate or extent of cardiolipin metabolic process.
Identifier: GO:1900208
Synonyms: regulation of cardiolipin metabolism
Parent terms: is a regulation of phospholipid metabolic process
Regulates: regulates cardiolipin metabolic process
Child terms with annotated genes: positive regulation of cardiolipin metabolic process (1)
Aspect: biological process
Evidence codes: IEA electronic annotation

Genes annotated directly (1):
- PHB2 (prohibitin 2): involved in, IEA

Further genes annotated to more specific terms (1):
SPATA18
